Disease: Cardioencephalomyopathy, Fatal Infantile, due to Cytochrome C Oxidase Deficiency
Species: Homo sapiens
Database: DisGeNET, all sources
UMLS: C1858424
Class: Disease or Syndrome

Score 0.3 or more (5):
SCO2, COA6, COX15, COA5, SCO1

Score 0.1 to 0.3 (1):
- NCAPH2 (non-SMC condensin II complex subunit H2)
